Organism: Mus musculus
Source: Gene Ontology annotations
Aspect: biological process
Evidence codes: IEA electronic annotation; IMP mutant phenotype; ISO sequence orthology

Genes annotated directly (2):
- Kpna2 (karyopherin subunit alpha 2): acts upstream of or within, IMP PMID:28189564; ISO PMID:28189564 | involved in, IEA
- Kpna6 (karyopherin subunit alpha 6): acts upstream of or within, IMP PMID:28189564; ISO PMID:28189564

GO term: entry of viral genome into host nucleus through nuclear pore complex via importin
Viral penetration into the host nucleus where the viral genome passes through the nuclear pore complex (NPC) using the cellular importin transport machinery.
Identifier: GO:0075506
Synonyms: entry of viral genome into host nucleus via cellular importin transport through the nuclear pore complex
Parent terms: is a viral penetration into host nucleus
